Cholangitis
Homo sapiens, Enrichr library PheWeb 2019

Set type: genes mapped to variants associated with a trait
Resource: http://pheweb.sph.umich.edu/

Genes (18):
- ADAMTS19 (ADAM metallopeptidase with thrombospondin type 1 motif 19)
- ATXN1 (ataxin 1)
- CSMD1 (CUB and Sushi multiple domains 1)
- CTTNBP2 (cortactin binding protein 2)
- DOCK1 (dedicator of cytokinesis 1)
- FKSG62
- HCN1 (hyperpolarization activated cyclic nucleotide gated potassium channel 1)
- ISOC1 (isochorismatase domain containing 1)
- KCNK13 (potassium two pore domain channel subfamily K member 13)
- MED13L (mediator complex subunit 13L)
- MYH13 (myosin heavy chain 13)
- MYO7B (myosin VIIB)
- PIK3R1 (phosphoinositide-3-kinase regulatory subunit 1)
- PMEPA1 (prostate transmembrane protein, androgen induced 1)
- QKI (QKI, KH domain containing RNA binding)
- RBMS3 (RNA binding motif single stranded interacting protein 3)
- SPATA3 (spermatogenesis associated 3)
- ZFP42 (ZFP42 zinc finger protein)
